regulation of granulocyte macrophage colony-stimulating factor production
Homo sapiens, Gene Ontology annotations

Any process that modulates the frequency, rate, or extent of granulocyte macrophage colony-stimulating factor production.

Identifier: GO:0032645
Synonyms: regulation of GM-CSF production; regulation of granulocyte macrophage colony stimulating factor production
Parent terms: is a regulation of cytokine production; is a regulation of protein metabolic process
Regulates: regulates granulocyte macrophage colony-stimulating factor production
Child terms with annotated genes: negative regulation of granulocyte macrophage colony-stimulating factor production (1); positive regulation of granulocyte macrophage colony-stimulating factor production (14)
Aspect: biological process
Evidence codes: IDA direct assay

Genes annotated directly (1):
- IL17F (interleukin 17F): involved in, IDA PMID:11574464

Further genes annotated to more specific terms (15):
- CAMP (cathelicidin antimicrobial peptide)
- CARD9 (caspase recruitment domain family member 9)
- CD80 (CD80 molecule)
- CD84 (CD84 molecule)
- IL12B (interleukin 12B)
- IL17D (interleukin 17D)
- IL18 (interleukin 18)
- IL1B (interleukin 1 beta)
- IL23A (interleukin 23 subunit alpha)
- IL23R (interleukin 23 receptor)
- ISL1 (ISL LIM homeobox 1)
- LILRA2 (leukocyte immunoglobulin like receptor A2)
- PAEP (progestagen associated endometrial protein)
- RIGI (RNA sensor RIG-I)
- TLR9 (toll like receptor 9)
